Phenotype: normal protein complex binding
Species: Schizosaccharomyces pombe
Database: PomBase single-locus phenotype annotations
Description: A molecular function phenotype in which the binding of one protein to a protein complex is normal (i.e. indistinguishable from wild type). The protein whose binding to the protein complex is assayed may be encoded by the mutated gene, or may be encoded by a different gene.
Identifier: FYPO:0005232
Parent terms: is a normal protein-protein interaction
Child terms with annotated genes: normal MCM complex binding (1); normal CDK-cyclin complex binding during mitotic G1 phase (1); normal nuclear MIS12/MIND complex binding (1); normal cohesin complex binding (1)

Genes whose perturbation gives this phenotype (2):
- sty1 (mitogen-activated protein kinase Sty1): sty1delta (deletion, Co-immunoprecipitation experiment) PMID:31477575
- spc7 (outer kinetochore KNL network protein, KNL-1 family member, blinkin, Spc7): spc7-12E (amino_acid_mutation, Not assayed or wild type, Co-immunoprecipitation experiment) PMID:22660415

Further genes annotated to more specific terms (4):
mis4, cnp3, cdc10, cdc23
